Organism: Homo sapiens
Source: MSigDB 2026.2.Hs, GO biological process

Members (41):
- AARS1 (alanyl-tRNA synthetase 1)
- ARMC10 (armadillo repeat containing 10)
- ATAD5 (ATPase family AAA domain containing 5)
- BCL2 (BCL2 apoptosis regulator)
- BCL2L12 (BCL2 like 12)
- CD44 (CD44 molecule (IN blood group))
- CD74 (CD74 molecule)
- CSNK2A1 (casein kinase 2 alpha 1)
- DYRK1A (dual specificity tyrosine phosphorylation regulated kinase 1A)
- DYRK3 (dual specificity tyrosine phosphorylation regulated kinase 3)
- HAPSTR1 (HUWE1 associated protein modifying stress responses)
- ING2 (inhibitor of growth family member 2)
- KDM1A (lysine demethylase 1A)
- LINC01134 (long independently transcribed non-coding RNA 1134)
- MARCHF7 (membrane associated ring-CH-type finger 7)
- MDM2 (MDM2 proto-oncogene)
- MDM4 (MDM4 regulator of p53)
- MIF (macrophage migration inhibitory factor)
- MIR21 (microRNA 21)
- MLXIPL (MLX interacting protein like)
- MORN3 (MORN repeat containing 3)
- MUC1 (mucin 1, cell surface associated)
- NOP53 (NOP53 ribosome biogenesis factor)
- PPEF1 (protein phosphatase with EF-hand domain 1)
- PRKN (parkin RBR E3 ubiquitin protein ligase)
- PSMD10 (proteasome 26S subunit, non-ATPase 10)
- PTTG1IP (PTTG1 interacting protein)
- RAD54B (RAD54 homolog B)
- RFFL (ring finger and FYVE like domain containing E3 ubiquitin protein ligase)
- RNF34 (ring finger protein 34)
- SIRT1 (sirtuin 1)
- SNAI1 (snail family transcriptional repressor 1)
- SNAI2 (snail family transcriptional repressor 2)
- TAF1 (TATA-box binding protein associated factor 1)
- TAF3 (TATA-box binding protein associated factor 3)
- TAF9 (TATA-box binding protein associated factor 9)
- TAF9B (TATA-box binding protein associated factor 9b)
- TRIAP1 (TP53 regulated inhibitor of apoptosis 1)
- TWIST1 (twist family bHLH transcription factor 1)
- YJU2 (YJU2 splicing factor homolog)
- ZNF385A (zinc finger protein 385A)

Set: GOBP_NEGATIVE_REGULATION_OF_SIGNAL_TRANSDUCTION_BY_P53_CLASS_MEDIATOR
negative regulation of signal transduction by p53 class mediator
Exact source: GO:1901797
